# GSK1398471

Organism: Homo sapiens
Source: Probes & Drugs

Targets (8):
- ACAD8 (acyl-CoA dehydrogenase family member 8): inhibitor; biochemical pActivity 5.66
- HCK (HCK proto-oncogene, Src family tyrosine kinase): inhibitor; biochemical pActivity 6.3
- MAP2K5 (mitogen-activated protein kinase kinase 5): inhibitor; biochemical pActivity 5.63
- PDGFRB (platelet derived growth factor receptor beta): inhibitor; biochemical pActivity 5.71
- PRKD1 (protein kinase D1): inhibitor; biochemical pActivity 5.78
- RIPK2 (receptor interacting serine/threonine kinase 2): inhibitor; biochemical pActivity 6.51
- RIPK3 (receptor interacting serine/threonine kinase 3): inhibitor; biochemical pActivity 5.79
- YES1 (YES proto-oncogene 1, Src family tyrosine kinase): inhibitor; biochemical pActivity 6.35
